Disease: classic dopamine transporter deficiency syndrome
Species: Rattus norvegicus
Database: Rat Genome Database disease ontology annotations
Description: A dopamine transporter deficiency syndrome characterized by infantile onset of chorea, dystonia, ballismus, and orolingual dyskinesia followed by progressive parkinsonism-dystonia that has material basis in homozygous or compound heterozygous mutation in the SLC6A3 gene on chromosome 5p15.33. Another distinct feature is an elevated homovanillic acid to hydroxyindoleacetic acid ratio in cerebrospinal fluid.
Identifier: DOID:0070489
Synonyms: classic DTDS; infantile parkinsonism-dystonia 1; PKDYS1
Parent terms: is a autosomal recessive disease; is a dopamine transporter deficiency syndrome
Evidence codes: ISO sequence orthology

Genes annotated directly (1):
- Slc6a3 (solute carrier family 6 member 3): ISO from OMIM; ISO from ClinVar PMID:10762168
